Disease: Glycosylphosphatidylinositol Biosynthesis Defect 21
Species: Rattus norvegicus
Database: Rat Genome Database disease ontology annotations
Identifier: DOID:9007893
Synonyms: GPIBD21; NEDBSS; NEURODEVELOPMENTAL DISORDER WITH BRAIN ANOMALIES, SEIZURES, AND SCOLIOSIS; PIGU-RELATED CONDITION
Parent terms: is a Glycosylphosphatidylinositol Deficiency
Evidence codes: ISO sequence orthology

Genes annotated directly (1):
- Pigu (phosphatidylinositol glycan anchor biosynthesis, class U): ISO from OMIM; ISO from ClinVar PMID:17576681
